LN215
Homo sapiens, Harmonizome dataset CCLE Cell Line Gene Expression Profiles

Human glioblastoma cell line. (BRENDA Tissue and Enzyme Source Ontology, BTO_0004456)

Set type: cell line
Association: gene-cell line associations by differential expression of gene across cell lines
Measurement: gene expression by microarray

High expression (335):
LINC00317, MAGEC2, PIAS4, URGCP, CC2D1B, COPG1, CSNK1G2, CPA4, ZBTB22, LRRC45, DHX58, AP5Z1, AP3D1, CABP4, MARCO, ZDHHC4, ZNF414, TMED1, SLC35E2A, BABAM1, MX1, REX1BD, IGF2R, GARIN1B, CSNK1D,
XAF1, FAM50A, CUL9, CTAGE11P, GNPDA1, IFI6, PCDHA10, BRAT1, BPIFA3, MBD3, HELZ2, PARP9, ZDHHC8, PEF1, TSPAN17, PIGS, SCRN1, CHRNA10, NEU1, FAM185A, WNT3, CMTR1, HGFAC, LINC00619, LMAN2,
PARP12, ADGRE1, SIX5, SEMA6C, DAGLA, CHCHD2, ZNF587, PITPNM3, TUBA3C, YY2, INTS1, SLC6A7, COLGALT1, LMNB2, SAMHD1, SLC12A9, NLGN2, ABCF3, VPS9D1, WDR62, APMAP, PRX, LINC02860, KHDC1, MUL1,
IFI35, C20orf144, MICOS13, SGSH, OPA3, ARVCF, YKT6, C1QTNF2, TMEM101, B3GALT6, CSRP3, NUDCD3, RPL13A, STX10, BRD9, PLP2, PHYHIP, DDO, SMG5, CHLSN, SREBF2, CIITA, PARP14, ZBTB40, ZNF446,
MUM1, WDR13, DNAAF8, SREK1, CLCN6, HDAC8, MZF1, TMEM109, B9D2, PCNT, FKRP, SPACA6, RARRES2, WDR6, YJU2B, LINC01554, C5orf15, SKIC2, SLC38A10, SELENON, OGFR, KANK2, FADS2, OBP2A, SENP3,
SEPTIN4, APBB3, IFIT5, SCAND1, WDR81, LSG1, SLC5A8, CHST14, HLA-C, MIR497HG, EIF4G1, SLC25A35, GPATCH3, PIGQ, CHI3L1, TNS2, VKORC1, USP22, MSANTD1, TMEM160, FAAP24, PLEKHA4, AGTRAP, NAGPA, FGF21,
PRRC2A, DMRTA2, PPIC, ZRSR2, MMD2, ARSA, SHOC1, GNA11, GTPBP6, RABAC1, MAP7D1, TJAP1, FZD2, GRIPAP1, PCDHB17P, ACIN1, MXD3, PCDHB7, IP6K1, USF1, BRD4, ATF6B, PHLDB1, ZNF500, POMGNT2,
ATP6AP1, SRCAP, RIMOC1, POMT2, ARMC5, ELOVL1, NKX2-5, TRAPPC5, CDON, GABRA3, GFRA1, GRN, CDC25C, PAF1, PCDHAC2, LEMD2, DLG4, STK11, HSD17B14, PCDHB2, ATG2A, TBCB, SLC9A6, DENND2B, ARMC6,
TTYH3, GPR135, CHRNA4, CRYGB, PCNX3, BRD8, CPNE1, HDGFL2, AWAT1, FADS3, P3H3, PRKACA, EVC2, LOC100506870, CDH12, ZNF324, FCHSD1, MAGEA1, MUC15, PIGU, SLC26A6, HEG1, SPG21, CTDNEP1, ZNF775,
PLCB3, MED29, IGFL1, ZRANB2-AS1, GARRE1, PIGZ, VPS39, PPP1R12C, XXYLT1, ISG15, PRPF6, PNPLA6, PINK1, LY6G6F, RNF151, CYB561D1, HARS2, HLA-B, PCDHB5, KRT35, GRIK1-AS2, LRRN2, DTX3L, CYTH2, TUBG2,
MRPL55, MELTF-AS1, TAGLN2, OGFOD3, TRPC1, APOBEC3F, BRME1, MGAT1, ROM1, SPATA31E1, SMR3B, HSPA1B, ECHDC2, TMEM248, FOXO4, MYH7, SLC25A34, EZH1, FFAR1, TP53I13, ECE1, FLYWCH2, ISY1, PODXL, FOXP3,
GTF3C1, SYNPO, SMG6, SCN1B, PARP10, MAP1LC3C, SAC3D1, TBC1D9B, SHMT1, LOC645321, CLDND2, TRIM56, MED22, NOD1, IFI44L, LOC100288152, CTSF, TIMM29, TUBGCP6, AIFM3, TMUB2, ZP1, HLA-J, IFI27L2, IFI44,
YJEFN3, MIRLET7BHG, SUPT5H, PAX6, SLC35E1, HSF4, NAGLU, NCAPD3, MYBPH, GTF2F1, RNF17, CLCN7, ATP6V1G3, FADS1, TMEM190, RRAGC, MAN2B2, FAM174C, IGLV1-40, RHOT2, AVPR1B, NR2E1, ALX4, COMMD4, CAPN11,
RER1, OAS3, NR5A1, MATN4, COMMD9, TSPAN10, GNA12, IDUA, GPX4, B2M

Low expression (520):
PPP4R3B, LOC100507194, XPNPEP3, DGCR11, OR6W1P, PUS10, CLIC6, LOC727924, CD84, SLC38A11, ITM2A, ZNF252P-AS1, KRT6B, LOC100507461, ZC3H13, CTCFL, PRMT5-AS1, IDI2-AS1, SLC25A17, TCN1, CSMD2, NACA2, ANKRD23, GPR52, LRRK1,
SERPINA9, LOC643355, RPL31, KLHL3, SLC22A16, PRR15L, DNAJC9-AS1, ZDHHC11, LOC100507250, KRT6A, SCGB3A2, MRPL30, FAM182B, LOC728175, CST9L, METTL8, KDM3A, C1D, EFHC2, MYEOV, LSAMP, PTRH2, TRMT61B, PTPN11, CARD18,
PPP1CB, LINC01555, LGALS14, LRRC52, SLC5A7, PMCHL1, LGI1, GABRG1, LOC100507537, MUCL1, SLC8A1, CDK8, GABRG3, SYCP3, ENTPD3, PDZD9, STMN3, FRRS1L, GKN2, OR1C1, PIP, LEFTY1, TRIM78P, CLEC1A, CERS3,
KCMF1, MMP12, SCN3B, CD8A, ZNF385A, MGC16142, PITPNC1, AMBN, KANSL2, NR1H4, ZNF2, PLPPR5, ST13, SPAM1, LIMS1, SP3, HSCB, KICS2, DHX40, MARCHF7, SLC39A2, TIPARP-AS1, VPS33A, MYNN, STATH,
HSD17B8, CCR5, LOC286190, KRT12, KCNK10, DRG1, C12orf60, MAPK1, TSNARE1, CLEC5A, DOK5, TFAP4, FHDC1, TAS2R38, SLAMF6, CD69, PPP1R1B, ZBTB6, CWC22, GPR32, TGM7, KRTAP4-12, UBE2L3, PTH2R, MRPL3,
CDV3, DEFB132, PZP, MMP13, RAB10, PHETA2, RNF41, SLC44A4, C1orf210, ASXL2, ZNF876P, JAKMIP1, ATF7, KRTAP13-1, CD96, SRRM4, SIRPG, CYP2C8, MYOC, OR1G1, CACNA2D4, LOC284294, LOC100130219, FBXL14, ATP6V1E2,
KRT25, LOC389906, TRPV3, OLFML1, CD34, WDR43, ANKRD30A, MMP21, FAM43A, KCNK17, SSB, ATP6V0D2, PIK3C2G, SEC14L5, SOFU1, WDR75, AHR, FLJ32790, UBA5, MNX1, SP140, ANKAR, LOC100131691, CYYR1, TYR,
FAM162B, KERA, TAC3, STAG3, NUP210P1, AZIN1, RANBP2, KRTAP9-4, CADM2, ASB14, PHYHIPL, AZGP1, SLC14A1, TMEM169, C20orf202, CX3CR1, SLC51A, SP1, APOD, NIPSNAP3B, SLCO6A1, LINC00520, CNGA3, LOC729506, BHMT,
LINC03122, ERVMER34-1, TIGD4, RNASE2CP, GTF3C4, DGCR5, LLPH, KRTAP4-6, INHBC, MYCL, ALKBH1, CYP2B6, UNC13C, SRGAP3-AS2, TSLIG2, HNRNPC, KRABD5, LOC100505478, ARL5A, KRTAP1-5, RARB, OXNAD1, S100A12, LMNTD1, R3HDM2,
BROX, TENT5D, GNRHR, LINC00304, UBAC2-AS1, RNF32-DT, FAM124B, EPHB1, STKLD1, LOC401134, SPRING1, GPATCH2L, BCL2L14, TEX41, TCF24, CBLL1, DEFA5, LOC100049716, KRTAP9-9, EMILIN3, SOX8, TYW5, MCPH1, SNORC, HLA-DRB1,
REL, STPG2, CSF2RB, MNDA, NOB1, IGF2BP1, GPR18, FAM135B, TEX55, RIOX1, OR51I2, ZNF587B, BRAF, YBX2, TIMM9, IRF2BP1, YDJC, BCL11B, PATL2, STN1, GYPB, OR1D2, ADSL, RAB39A, PAQR9,
MAP3K9, SARNP, GATC, HOXD1, WNT11, POLDIP3, MEIG1, DSCAM-AS1, CXCL1, VSNL1, PGBD3, AGXT2, GABRB2, FLG, ENOSF1, H2BC14, ACO2, ZNF333, NDUFA6, KRTAP4-3, HTATIP2, ATP23, SACM1L, HNF1B, EIF4E,
IGSF10, LRRC55, NDUFA12, UGT1A6, EOMES, FGD5, FMO1, LENG9, ERVFRD-1, TMEM116, ASB17, HYCC2, GBA3, UPK1B, FOXE1, MRPL19, CNOT1, SPATA46, LINC00612, WBP11, KCNRG, KRR1, PRELID3B, PRSS21, SPATA22,
LGALS4, RTL9, MBD6, SIGLEC6, SPMIP3, PTGER2, NUP58, LOC728024, EP300, RNF122, PKHD1, GALNT15, ARMC3, YIPF4, PIP5K1B, MAPKAPK5, LOC100652931, TEX56P, ZNF267, OR2F2, NECAP1, ANAPC10, MRPL47, USP29, TCL1B,
GPATCH11, PTCH1, MRPL35, P2RY12, LY6S-AS1, NDUFB5, LOC100507513, FOLR2, LINC00310, LOC400654, CA14, IL37, SAMSN1, PYY, ESRG, TASOR2, GTF2I, EGFLAM, IKZF3, POC1B, HRG, WDR33, HAPSTR1, PRR15, RPL22L1,
TMEM182, GTF2F2, PRKCZ, SERPINA12, CEP20, UQCC6, MAGEL2, GCFC2, ALDH1A2, TLX3, LGALS3, GDA, C2orf69, LYPD4, LOC286149, SMCO3, FLNB-AS1, WDR12, SLC35D4, LRRC72, POFUT3, EPCIP-AS1, ELSPBP1, ADCYAP1R1, PRSS3,
LINC00158, RAI2, DCTN5, SEZ6L, FGA, LOC100422737, ENTPD5, ANKRD55, HRH4, WDR49, SLC3A1, FPR3, RHOH, TSACC, WDR89, CDK17, CLTC-IT1, ATP5F1C, RNASE2, SRFBP1, KLF11, GNAO1, SETD3, GART, CYP19A1,
BTNL8, TIPARP, IARS1, C15orf32, SERPINB12, PNO1, ATP6V1A, PMCH, PLEK2, ITIH2, FSCN3, TAAR1, ADAM18, ALAS1, KLLN, TPM3, NOP14-AS1, CEACAM6, KRTAP4-9, ART3, KCNMB1, TRAV36DV7, PNPLA4, LYPD6B, GYS2,
LOC100506388, MPV17L, KLHL28, PPP1R21, DEPDC4, ADAD1, TMPRSS12, LOC643072, FCF1, P2RY13, LOC339685, NAAA, INTS6, SHISAL2A, TRAV40, KCNJ2-AS1, ZNF138, NKAIN2, ODAPH, LOC100505918, SPRR2A, G6PC1, ATP2C1, RPL13AP17, LIPT1,
SLC34A2, PARP15, PCGF1, PPP1CC, MTHFD2, PSG2, SPRR1B, DBR1, CACNA2D2, TRUB1, WSCD2, GNAL, PRPH2, CCDC62, LOC401463, RAB5A, NAA30, MTFMT, CCR4, GABRB3, TRHR, FMN1, ECD, C11orf42, ATP5MJ,
ATP8B4, ANOS1, COL5A3, LOC647323, BRDT, CCL25, SHISA9, TAS2R5, SLC11A2, SERPINB13, LOC100652824, OPRK1, C11orf16, RHNO1, RANBP17, MS4A6A, CRISP1, DARS1, LHX6, PYHIN1
